# MZ in ventromedial extrastriate cortex (VP)

Organism: Homo sapiens
Source: Harmonizome dataset Allen Brain Atlas Prenatal Human Brain Tissue Gene Expression Profiles
Set type: tissue
Association: gene-tissue associations by differential expression of gene across tissues
Measurement: gene expression by microarray

High expression (1542):
MAMSTR, DEFB104A, SBK2, TMEM184A, SCRT2, SPHK2, MAGEB1, DLGAP2, SSU72L6, ZBTB48, PCNT, FAM167B, KRTAP13-1, ZNF429, ZNF676, ZNF813, ZNF962P, ZNF714, ZNF56P, KRTAP4-6, MNMIP1, LOC100131479, ZNF66, ZNF736, ZNF141,
ZNF208, DDX11L2, ZNF595, LOC730110, ZNF737, TRIR, BCR, CHMP3, ZNF728, TRIM28, MPRIP, LEMD2, LOC407835, MZF1, TAS2R50, AGRN, GIGYF1, MIR600HG, BSPH1, NFKBIB, HDAC5, HDGF, STK40, CLEC12A, ZNF730,
USP17L25, CACNB3, SBF1, ESRRA, ZNF85, ZNF479, PLEKHM2, ZNF117, FMN1, RBBP4P1, LOC284600, TNRC18, MAP2K2, ZNF99, ZBTB7C, BPIFA3, NRIP2, ZSCAN2, ZBTB22, ZNF761, CNNM4, TNS2, ZNF880, LINC00294, LOC643438,
ZNF580, IQCN, HCG27, BLOC1S3, RABL6, GNAO1-AS1, SHANK1, PATL1, TRIM4, PPP1R3F, LOC643630, IL17REL, SLC35E2B, APBA3, TRIM74, MLST8, ZNF43, ASB10, GRID2IP, ELFN2, NHSL3, EIF3LP3, PLLP, FTH1P14, LAMB2P1,
TBX18, IGLON5, POLRMT, SYDE1, TPGS1, NPAS1, ZNF202, SCRIB, C1QTNF4, ZNF467, SKI, R3HDM2, RARA, NOVA2, WT1-AS, ZNF665, DENR, KIF26A, MIB2, ATXN1L, OBSCN, NBPF3, CCDC120, TBC1D16, NBPF11,
TPRN, HIC2, ZC4H2, NOL6, GAL3ST3, BAG6, OR5H1, ST3GAL3, ACVRL1, ZNF726, CDK11A, CACNA1A, LYLDT1, NPIPB15, CROCCP3, EEF2, CHCT1, APCDD1L, NPIPA5, UCP3, KRTAP4-8, CIC, CSN1S2AP, BPIFB2, BORCS8-MEF2B,
FOXH1, BTBD2, CD300C, NPDC1, STAG3L1, SCARF1, DUSP8P1, VCY, TMEM120B, MZT2B, BACC1, LOC346329, ZNF496, UBE2G2, RNF31, VHRT, AGO1, LOC284648, ABHD16B, PAX4, NPIPA3, LINC02693, INTS1, MBD3L3, ZFTA,
KRTAP10-1, ZNF223, ZNF750, HSPC081, SRPK3, SNAI3-AS1, TP53INP2, SLC67A1-AS, TNFSF14, DUSP15, FBRSL1, ELOF1, TAAR5, DUX4L15, ARHGEF18, WFDC8, SH2B2, KRTAP8-1, CYP4B1, MAP1S, SCAF1, MFSD2A, DUOXA1, KISS1R, ZNF708,
PEX6, SLC52A3, TMEM86B, TAF10, POGK, AFF2, ZNF91, ZNF689, LRRC3, LY9, CCL15, MLLT6, SSBP4, GJA4, FOXE1, FOXE3, SLC7A1, RFNG, PROKR2, ABCG8, PACS2, PABPC1P2, CASP16P, XRCC3, PLAAT5,
CA1, SELENON, ALDH18A1, OGFR, GCM1, ONECUT3, KRABD3, FUT7, LRRC41, PLEKHG6, GNA11, GTF2F1, GFRAL, ZNF430, TUBA3D, IL4I1, ITGA5, NPIPB5, GATAD2A, ACAP3, KREMEN1, ARRDC1-AS1, NBPF15, TOR2A, ISLR,
SREBF2, NBPF10, GATD1, SAMD1, COBL, SLC25A1, MICAL1, TOMM20L, NBPF8, EVL, GP1BB, ACTBL2, CELSR3, FREM3, OR1J4, KRTAP10-3, PIDD1, PAX7, INSL4, RPS4Y1, TLCD3B, NBEAL2, REC8, GOLGA2, SPINK5,
ARMC6, NCKAP5L, ZFPM1, MTSS2, FITM2, BMP15, IPO13, TEX35, ARHGAP33, ASCL1, GOLGA2P5, NCOR2, DUS1L, GOLGA2P11, ARHGAP4, DPEP3, KISS1, S1PR4, SHARPIN, HELZ2, TRIM64B, LOC100132644, LRP3, GGA1, DEFB118,
FAM3D, FBXL19, NPIPB8, NOP53, GOLGA2P10, MINK1, CADM3, ORM2, HSF1, DBNDD1, EIF3IP1, TAF15, PNPLA5, C2CD4B, IRF4, SLC22A11, OTUD7A, C20orf144, ZNF71, CCL27, GML, MED25, PGF, ZNF681, TUBB4A,
SOX12, NINL, LOC100130856, EEF1G, LYNX1, OR4A16, GMEB1, ASIC3, TRPV6, DUSP8, PML, HCP5B, BICDL1, OTUD7B, PAQR6, CTDNEP1, WDR13, CAPN15, SHANK2-AS3, SETD1B, PPP1R16A, OR5H6, UBN2, FBRS, CAMP,
KRT39, DEFB115, GALR2, LINC00847, MGC27345, GLMP, CAPN10, CD177, SIGIRR, CNNM1, SYN1, CAPN8, SLC7A9, PVRIG, AFAP1, LTBP4, SLCO2A1, ZNF787, CPLX2, ZNF8, RGS12, CIZ1, FRG2C, MCF2L, AGAP1,
LOC113230, MAZ, ABCB8, MAP3K10, C19orf67, NIBAN2, LBX1, HHIPL2, EIF4B, CDK16, EIF4EBP2, OR1F2P, SLC27A3, PTOV1, C4BPB, TMIGD2, DVL1, UTS2R, SLC5A2, JADE3, ATAD3C, CCT8, CCDC97, PLXNB3, CEACAM19,
SSTR4, RPL3L, KCNK9, GOLGA6L1, NPBWR2, ADORA2A-AS1, OR11H12, MXD4, DOK2, TENT4A, CLPP, NTNG2, ZNF492, COXFA4L2, GJA9, TNXB, OR8K5, TMEM88, MIR1-1HG, AARS2, MASP2, GAMT, MLXIP, C22orf46P, EIF4BP3,
TMEM37, ART4, CASC3, FKBP4, SHANK3, ARMC5, ACSM2B, IPO4, GPR4, LINC03122, ALX4, LRRC74BNL, LOC100287869, ANKRD13B, MCM3AP, FAM221B, GID4, STRC, LOC90784, NLRP9, LOC100132261, PRSS8, MEGF8, B3GNT6, MRGPRD,
BTBD16, LOC441455, PROP1, H4C16, PRSS47P, CLDN15, HCN2, TNK2, TATDN2, ABCC1, KRTAP10-6, LCNL1, CXCR2P1, CDYL2, RAB41, CLCF1, RTN4RL2, MYO15B, KCNH2, CCDC9B, HHATL, FAM138F, ADRA2C, DLGAP3, RPL27A,
TAS2R39, RHOG, QARS, LIME1, MKNK2, CCDC187, CSDC2, CRIPTO3, PLEKHG7, IL9R, TNF, SLC22A23, ABI3, LINC00997, USH2A, USP43, NDST1, RBM15B, KIF21B, TUFM, LINC00319, POLR2A, DTX1, FGD1, SNRPA,
LINC00671, RPS19, LOC390282, GPR12, GJC2, BRD3OS, CCDC57, KDM5D, OR4D2, MECOM, LOC100129034, AP5B1, OTUD6A, CBLC, IQCE, IL12RB1, CYP3A7, NUBP2, NXF3, PGPEP1, OR6W1P, COL6A3, ZNF746, IL27, GUCA2A,
DAB2IP, SNAPC2, B4GALT2, PRSS56, LYPD3, RASIP1, NOS3, CENPB, ZNF733P, SLC12A9, ZNF213, CFP, KCNK12, PRKCSH, LIMD2, BRICD5, HAGLR, GABRQ, EPSTI1, ZNF468, CBFA2T3, TMEM191B, FFAR3, PODXL2, ESAM,
HTR3A, RNF126, IL18BP, ZNF444, STKLD1, RGS5, PCDHB1, NOA1, WIZ, SOX17, GHRHR, GPAA1, APOD, WASH7P, BMP8B, CES2, DIPK2B, RPS8, PPRC1, ZNF16, STING1, SLC6A17, PRPF8, CALHM5, NKIRAS2,
PLEK2, BEST1, OPN4, NHERF2, MUSK, R3HDM4, SEPTIN6, GNRH2, GAB2, RPL28, VPS26B, EIF4EBP1, MYOZ3, LOC389607, SH3BP2, NBPF1, SMCR5, EIF3L, SPART-AS1, CT55, GOLGA2P7, NLRP4, CCND3, MSRA, C20orf141,
NLE1, SLC52A2, UCN3, UPB1, ZBP1, DCHS1, MUC3A, PKN1, CYP4F2, MAD1L1, TMEM204, MAFA, WBP1, ALOX15, GALR3, LOC100288570, PZP, ADAM29, NFIC, SHISA5, KRTAP20-2, EVX1, KRTAP5-11, LPAR5, SH3PXD2A,
C11orf42, VWA1, TTBK1, MBD3, SACK1H, IFNL3, SLC2A7, ANKRD53, ZBTB47, OR1A1, ICOSLG, TAF6, ILF3, PRR21, CNTROB, IFNAR2, TIE1, TBC1D29P, SLX4, C8orf74, GPT, ZNF92, OR10J3, KRTAP20-3, SMAD7,
GZMM, DNAH17, RUNX3, GPATCH4, ASPNAT, UBP1, FBLN2, ZBTB7A, ZZEF1, KLF13, METTL2B, HTR3B, BCL2L2, CNFN, C5orf46, CAVIN3, ATP6V0E2, ZFAND2B, TRAF7, HAMP, CD19, KRTAP10-10, MRPL41, FOXS1, KRTAP5-10,
NCLN, XIRP1, CLASP1, AKR1A1, TSACC, LINC00205, FBXW4, NPIPB4, SCGB3A2, ZNF570, RAB11FIP3, KRTAP2-4, C1QTNF7, GMPPB, PPP1R14B, WNK2, CAMSAP3, PP14571, SPEG, NT5M, LTC4S, ACTG1P4, ZAR1L, HSDL2-AS1, SEMA4G,
TUBA3E, HNF1A-AS1, GRM2, CCDC70, CEACAM20, LINC00265, NPSR1, MAPK8IP2, UBXN7, SEPTIN5, FCHO1, NKX2-8, NCR2, PRX, NKX2-5, KCNQ2, SNAPC4, FXYD5, NBR2, HSFX1, GSR, MYOG, KDM6B, DMPK, ARVCF,
ZSWIM5, EVI2B, OR5D14, MTCL2, C1QB, IL15RA, MDP1, NUDT16, NBAS, E2F4, LGALS13, ZNF100, SCGB1D2, LOC388248, CDK5R2, SRGAP1, LINC00115, NKX2-6, ZBTB7C-AS2, ZNF680, LSR, BAHCC1, IDI2, OR2B11, LOC401357,
KIF1C, MEFV, LOC148709, FLJ36848, TMEM8B, IL10RB, CTRL, FLYWCH1, EOLA1-DT, OXT, IL36G, DLX3, ZNF675, TBX1, ASB18, KLHDC7A, SLC38A5, CEP104, GPS1, ZNF512, EIF6, APOA4, RCSD1, LOC643441, NDOR1,
CASP2, EIF5B, NAGLU, SIGMAR1, FOXRED2, ZC3HC1, NELFA, SF3B3, CACNA1H, ARX, OR4K2, LOC338620, KLF14, ECM1, SPRR2E, KMT2B, MYH14, TAF1C, ST14, ACD, EBF4, POLR3A, GOLGA3, BCL6B, TIAM2,
FLT3LG, KRTAP11-1, EGR1, EGFL8, C7orf25, KRTAP6-2, FLRT1, MELTF, GRN, SERPIND1, CCL16, UBXN1, CSNK2B, EIF3F, C10orf62, ATP8B3, WFDC10B, CYP3A4, APLNR, PALM, B4GALNT4, METTL17, RAB43, HMX3, LRRC24,
GTPBP1, POU6F1, NFYC, BBC3, PARP10, NAA10, TMEM277P, HNRNPU, KLK3, CA5A, MYO5BP2, HHIPL1, TMEM239, PPP1R18, KRTAP5-8, PHOX2A, ZMIZ2, TNS1, DTX4, APC2, FBXL14, GPAT2, PABPC4, BEST4, CPA5,
FAM171A2, NCF4, LBH, ASB16-AS1, EEF1A2, MAN2B1, C1orf159, PCDHGB7, MYO1G, DNAAF8, SERPINA11, MMP1, CLK3, KCNG2, SH3PXD2B, TMEM236, STRN4, CICP26, SMARCC2, KATNB1, MIEF2, NKX2-3, TCF7, WNT6, DESI1,
ARHGEF15, SLAMF9, KPRP, RNASE1, BRD3, OR52R1, ACY3, CORO7, PID1, TMEM119, TP73, FAM13A-AS1, CILP, ZNF775, ERP29, CXCL14, IL32, HMGB3P30, TSR2, EXOC3L1, CTRB2, TRAK1, POU2F3, LINC02907, LOC400553,
ZNF362, ZFP41, SLC6A6, CD69, STARD5, ZBTB17, LCE3E, ZNF826P, CBX7, IAPP, PKP1, C1orf115, OR5L2, CYB5R3, CAPNS2, KIF3C, FUT3, UGT3A2, ENHO, MCUR1, CRTC1, OR2AG2, OR2W5, KLC2, STYXL2,
C17orf107, YDJC, CYP2B6, MTND4P12, INO80B, OR6B3, VSIR, CARMIL2, PPARD, ADCY6, ITIH2, GSTA2, ORMDL3, MIOX, HIP1R, CDH16, PLA2G6, RBFOX2, LOC440311, PRSS57, SCAP, CHRNB1, LOC100288893, MANSC4, SP9,
AQP2, ZNF777, PRELID1P1, MAPT-AS1, PRB4, SRM, BCORL1, AMOT, OR10H5, RHOF, SGTA, PPP1R12C, UBE2DNL, UCN2, TMEM278, AVPR2, CUX2, SLC25A6, ABHD17A, POM121L12, TBX2, KRTAP2-1, CD79A, GDAP1L1, ANKLE2,
CLDN2, CMKLR1, TMEM250, ECSIT, EEF1A1P32, ADAMTS13, LY6G5C, ARID1A, ZNF814, MYOD1, SELPLG, FIZ1, ZNF512B, STRA6, ZNF550, TBC1D10B, ERGIC3, ALPG, CDC42EP5, ITGB6, TAAR2, TRIM35, SOX7, OR10G8, GAST,
KRTAP10-2, SLC43A1, FBL, ZNF142, MAPK11, PCDHGC4, VARS2, ARHGEF35, SLC29A4, SLC22A6, LOC100131294, OR10C1, ALOX12B, ADGRF3, OR51A7, TNFSF12, RAB13, FBXL6, DDX49, GSE1, SPAG11B, SLC22A13, GRIK5, KIAA1143, RNF24,
ZNF630, MMP28, ZNF812P, CDK3, FOXC1, GHDC, DIRAS1, ELOVL2, CCT8L2, RPP21, TRABD, KCNK15, ZC3H13, OTOF, TMUB1, RPS28, HMGCS2, FIGLA, WFIKKN1, ZNF138, UBE2M, KRTAP1-3, GPD1, ARSF, ADAM33,
NFAM1, TAX1BP3, GRIP2, MAST1, SF3A2, MYO5B, LYVE1, FITM1, CPZ, ATP5MC1P5, SGF29, TAS1R1, MMP14, VWA7, MOGS, LSS, FOXF1, LINC00602, NSG1, RAP1GAP2, OR10A5, HOXB7, MUC16, PITX1, LOC400943,
PTPN23, KRTAP19-8, INHBC, TCIRG1, MEX3D, ABCA10, LAMC3, LONP1, CMTM7, ADCY4, FAM110D, EMID1, RAB37, SCGB1D1, SOX18, IL19, SAMD10, TRIM41, FXR2, GPIHBP1, RAVER1, RAB1B, POM121B, ADRA2B, SMIM22,
KCNJ14, SLC75A1, LOC391334, KLHL11, SLC25A11, IP6K2, NUMA1, XIRP2, CNOT1, MYRF-AS1, REX1BD, FHIP1A, CXCL12, CNR2, TRAPPC14, KRTCAP3, CARNS1, SLC13A4, NSUN5, NKPD1, MCAM, ZNF414, CLEC14A, MNT, BCAM,
FLAD1, PNLDC1, GNL3L, HDGFL2, PEDS1-UBE2V1, CD276, ALMS1, PCSK4, OR51E1, AMN, SSX2B, LCE1A, SBF1P1, CPTP, ZACN, TMEM40, PATE3, TAGAP, NPW, DHPS, LCK, ST6GALNAC2, FBXL16, TRIM16, XKRY,
KLK14, MPP4, HMGXB4, TMEM31, LIMS3, ARTN, LCE6A, ITGA11, AIP, IGFALS, EVI5L, TAT, OR5P2, HTRA3, FAM124A, FHIP2B, RDH16, SCARF2, ULK1, MVD, CDK11B, MRPS34, ASCC2, TEX44, ABHD17AP3,
CTPS1, WFIKKN2, LINC00632, LCE1C, CCDC28B, FGD2, PTCD1, TEAD4, GAB4, IGF2, FLJ38379, KRTAP21-1, STC1, KRTAP19-7, OGDH, FLJ33534, EVA1B, DENND3, CLEC3B, ZNF627, LOC100289290, ASCL5, KDM5C, CA5BP1, C7,
APRT, COL3A1, FGFR4, OR8G2P, SARM1, FOXC2, WDTC1, ZEB1, COL1A1, URAD, ZNF341, GRHL1, PFN1, ALDH1B1, DTX3, RASD2, FBXL19-AS1, RSPH6A, MDH2, ITIH3, INPP5D, NEURL1, PDCD11, OLFML3, GAS8-AS1,
TUBGCP4, FAM90A27P, MON1B, STK11, ATG13, OR2A1, KRTAP5-1, CD209, PRAMEF12, GKN1, CCDC86, SEPTIN3, ZNF160, PTGER4P2-CDK2AP2P2, TNFRSF25, PADI4, SP6, ZNF766, RNASE7, MRGPRF, AMER1, BMP3, HGS, TMEM72, LOC399900,
WDR77, CD248, SOS1, OLFML1, TBXA2R, KCNK7, SPATA2L, RAI14, LOC648987, LOC100128361, SLC7A5, PSMC3IP, MTHFR, GJA5, RASGRP3, RBM33, SAR1A, PTMS, ULBP1, LINC01000, INA, PSMB11, P2RY1, CSF2RB, KIF26B,
LOC441728, NTN3, PCBP4, CERS3, LOC644762, HMGA1, FBXO10, ALMS1P1, GPR150, PCDHB3, OR5AP2, CYP21A2, SET, URB1, FBXO41, IFT140, ZNF446, ASB16, KLHL29, PTGDS, TOMM22, GJA8, CUX1, VAMP2, NOS2,
ALS2CL, CASKIN1, RPL7L1, GPR45, POLG, DDX39B, PPP6R2, PGA3, LINC01001, XRCC1, TIMM50, PPP2R1A, TRMT1, SPDYC, GGT3P, PPP1R15A, TAF3, TTC3, DUSP21, CAD, COL4A1, BPI, THBD, SLC5A10, SETX,
MUSTN1, NSMF, GRB7, SFMBT2, LOC100418883, SCGB2A2, INTS9, CD7, CPSF1, DCX, UNC79, COL18A1, MYL2, APOL1, SH2B1, ZFYVE26, PHGR1, ZNF264, NES, TSC2, SEC16A, CPA3, FBXW5, ADARB2-AS1, ACRBP,
PHRF1, TMPRSS7, VASH1, PRR12, ANKRD40CL, CIB3, OGN, WDR38, NAPSB, H1-9P, PCDH12, FRMD8, SNAI3, OBSCN-AS1, LIN7A, PODXL, RHBDD3, OR2T12, RALGAPB, BMP10, HTR3C, SNRNP70, AGAP3, GGN, MS4A1,
DCST2, LOC100288860, PES1, HM13, KRTAP4-5, GDNF, KREMEN2, CCR9, HYPK, CCDC177, UBE2MP1, MUC6, RPL7A, RNPEP, CSNK1G2, SNAP47, DDR2, COL4A2, MYEOV, MIR205HG, MOS, LOC442113, ANKS3, TCF15, SLC52A1,
BRI3, SLC6A20, GJB1, RTN4RL1, CCT3, CD70, LOC440292, B3GAT1-DT, OR14A16, NCAPH2, IL3RA, ZNF431, DGAT1, TMEM151B, OMD, SIGLEC6, WFDC5, LOC100272216, TTC22, EI24, SCARA5, OR1G1, TMSB10, ELAVL3, SPDYE1,
DLX1, PEX26, SLC35E1, POTEM, YIPF2, FUT6, SSTR3, LRRC14, STX5, RPL4, CYP3A5, OSR1, NCS1, FAM215A, CORO2B, LYRM4, LGR5, SPIRE2, DAP3, DYNC1LI2, PHF2, CYP11B1, HNF1B, MLX, ZNF705D,
PLAC4, OR1S2, CRHR1, TMEM105, C12orf43, SLC28A3, SLC25A39, GPANK1, RELN, KRTAP5-AS1, PIGQ, CYP2C8, LRRC10, GAS2L1P2, TRIOBP, PRSS42P, SRY, MUS81, COPE, PFN1P2, LCE5A, H1-7, PLPPR3, RANBP3, INTS5,
SNF8, SLC25A45, PABPC3, CRYBB2, SEMA7A, DSCR10, ZNF573, IFT54, CHTF18, SORBS3, MED22, KRTAP4-1, DDT, CSPG4, MCAT, SPDYE2, BHMT, TTC36, PPP1CA, OR1E1, PAK4, PHETA1, TREML1, MAX, SMAD5-AS1,
TMEM151A, FAM47C, ZNF157, ERAL1, HEBP2, LRRN4CL, GLTPD2, LOXL2, TTTY15, LRRC8E, HES7, CHST5, CEP131, VPREB3, RPL13AP20, KCND1, NUMBL, LASP1, KCNG4, CXCR3, FOXI1, ZFTRAF1, UGT2B11, DNAJC18, DCAF10,
MAPK8IP3, ZNF785, CTRB1, OR4D9, EXOC3L2, FCER1G, THRA, USP42, SLC22A10, TKT, CD2, RNF157, CRACD, KCNMB1, KRTAP9-8, RNPC3, LENG8

Low expression (88):
- TMED10 (transmembrane p24 trafficking protein 10)
- MICU2 (mitochondrial calcium uptake 2)
- MORN2 (MORN repeat containing 2)
- LYPLAL1 (lysophospholipase like 1)
- COX11 (cytochrome c oxidase copper chaperone COX11)
- ENKUR (enkurin, TRPC channel interacting protein)
- RPAP3 (RNA polymerase II associated protein 3)
- CCDC102B (coiled-coil domain containing 102B)
- MRPS28 (mitochondrial ribosomal protein S28)
- INHBB (inhibin subunit beta B)
- ALDH6A1 (aldehyde dehydrogenase 6 family member A1)
- SCCPDH (saccharopine dehydrogenase (putative))
- PJVK (pejvakin)
- FPGT (fucose-1-phosphate guanylyltransferase)
- RAP1B (RAP1B, member of RAS oncogene family)
- GCC2 (GRIP and coiled-coil domain containing 2)
- TM2D1 (TM2 domain containing 1)
- SPICE1 (spindle and centriole associated protein 1)
- LMBRD1 (LMBR1 domain containing 1)
- COX18 (cytochrome c oxidase assembly factor COX18)
- TMED10P1 (transmembrane p24 trafficking protein 10 pseudogene 1)
- LOC100130700
- SMIM30 (small integral membrane protein 30)
- MRPS14 (mitochondrial ribosomal protein S14)
- DNAJC25-GNG10 (DNAJC25-GNG10 readthrough)
- KCTD3 (potassium channel tetramerization domain containing 3)
- BORCS7 (BLOC-1 related complex subunit 7)
- HSBP1 (heat shock factor binding protein 1)
- GTF2E1 (general transcription factor IIE subunit 1)
- SEC23A (SEC23 homolog A, COPII component)
- EMC2 (ER membrane protein complex subunit 2)
- B3GALNT1 (beta-1,3-N-acetylgalactosaminyltransferase 1 (Globoside blood group))
- IFT70B (intraflagellar transport 70B)
- RIDA (reactive intermediate imine deaminase A)
- MGST1 (microsomal glutathione S-transferase 1)
- YAF2 (YY1 associated factor 2)
- B4GALT6 (beta-1,4-galactosyltransferase 6)
- OXR1 (oxidation resistance 1)
- ANOS1 (anosmin 1)
- AHI1 (Abelson helper integration site 1)
- CCDC34 (coiled-coil domain containing 34)
- ZNF658 (zinc finger protein 658)
- HDHD2 (haloacid dehalogenase like hydrolase domain containing 2)
- SMARCA1 (SNF2 related chromatin remodeling ATPase 1)
- NHLRC1 (NHL repeat containing E3 ubiquitin protein ligase 1)
- SSB (small RNA binding exonuclease protection factor La)
- DNAAF4 (dynein axonemal assembly factor 4)
- TSPAN3 (tetraspanin 3)
- FAIM (Fas apoptotic inhibitory molecule)
- MSH2 (mutS homolog 2)
- ZNF507 (zinc finger protein 507)
- CROT (carnitine O-octanoyltransferase)
- RAB18 (RAB18, member RAS oncogene family)
- UBL3 (ubiquitin like 3)
- POF1B (POF1B actin binding protein)
- CLMN (calmin)
- OSBPL1A (oxysterol binding protein like 1A)
- STEEP1 (STING1 ER exit protein 1)
- MRPL50 (mitochondrial ribosomal protein L50)
- LZTFL1 (leucine zipper transcription factor like 1)
- SCOC (short coiled-coil protein)
- PPIL1 (peptidylprolyl isomerase like 1)
- WDR41 (WD repeat domain 41)
- NGLY1 (N-glycanase 1)
- BAG4 (BAG cochaperone 4)
- JKAMP (JNK1/MAPK8 associated membrane protein)
- TWSG1 (twisted gastrulation BMP signaling modulator 1)
- PGM3 (phosphoglucomutase 3)
- ACADM (acyl-CoA dehydrogenase medium chain)
- OR4K1 (olfactory receptor family 4 subfamily K member 1)
- AGPAT5 (1-acylglycerol-3-phosphate O-acyltransferase 5)
- PRMT9 (protein arginine methyltransferase 9)
- GK5 (glycerol kinase 5)
- NMD3 (NMD3 ribosome export adaptor)
- THAP10 (THAP domain containing 10)
- VPS41 (VPS41 subunit of HOPS complex)
- C5orf15 (chromosome 5 open reading frame 15)
- RNF13 (ring finger protein 13)
- DNAJB4 (DnaJ heat shock protein family (Hsp40) member B4)
- FBXO3 (F-box protein 3)
- LACC1 (laccase domain multifunctional purine nucleosidase 1)
- IFT70A (intraflagellar transport 70A)
- PRIMPOL (primase and DNA directed polymerase)
- SLC25A32 (solute carrier family 25 member 32)
- HIBADH (3-hydroxyisobutyrate dehydrogenase)
- HEATR5A (HEAT repeat containing 5A)
- CRIPT (CXXC repeat containing interactor of PDZ3 domain)
- UGP2 (UDP-glucose pyrophosphorylase 2)
